# metalloendopeptidase activity

Organism: Candida dubliniensis CD36
Source: Gene Ontology annotations
Aspect: molecular function
Evidence codes: IEA electronic annotation

Catalysis of the hydrolysis of internal, alpha-peptide bonds in a polypeptide chain by a mechanism in which water acts as a nucleophile, one or two metal ions hold the water molecule in place, and charged amino acid side chains are ligands for the metal ions.

Genes annotated directly: enables, IEA (4):
- YME1 (i-AAA protease)
- CD36_21240 (putative metalloprotease)
- CD36_15640 (m-AAA protease subunit)
- AFG3 (AAA family ATPase)

Identifier: GO:0004222
Parent terms: is a endopeptidase activity; is a metallopeptidase activity
